LARGE1 (Homo sapiens): relations recorded in MSigDB transcription factor motif sets

LARGE1 has its expression controlled by ATF2; NFIL3; NR3C1; RORA.